Organism: Xenopus tropicalis
Source: Alliance of Genome Resources disease annotations
Evidence codes: IEA electronic annotation

Associated genes (1):
- LOC100495065 (myosin-3): implicated via orthology, IEA based on MYH3 (Hsa)

Disease: contractures, pterygia, and spondylocarpotarsal fusion syndrome 1B
A contractures, pterygia, and spondylocarpotarsal fusion syndrome that is characterized by contractures of proximal and distal joints, pterygia involving the neck, elbows, fingers, and/or knees, and variable vertebral, carpal, and tarsal fusions and that has material basis in compound heterozygous mutation in the MYH3 gene on chromosome 17p13.
Identifier: DOID:0081322
Synonyms: Autosomal recessive multiple pterygium syndrome; contractures, pterygia, and variable skeletal fusions syndrome 1B; CPSFS1B; CPSKF1B
Parent terms: is a autosomal recessive disease; is a contractures, pterygia, and spondylocarpotarsal fusion syndrome
